Organism: Mus musculus
Source: Alliance of Genome Resources curated wild-type expression
Aspect: anatomical structure

Genes expressed here (9):
- Sox9 (SRY (sex determining region Y)-box 9): (TS20, RNA in situ) PMID:9755172
- Mecom (MDS1 and EVI1 complex locus): (TS20, RNA in situ) PMID:1893871
- Col2a1 (collagen, type II, alpha 1): (TS20, RNA in situ) PMID:1297453; (TS20, RNA in situ) PMID:9755172
- Esr1 (estrogen receptor 1 (alpha)): (TS22, immunohistochemistry) PMID:18513276
- Fam181b (family with sequence similarity 181, member B): (TS22, RNA in situ) PMID:26407640
- Sox5 (SRY (sex determining region Y)-box 5): (TS20, RNA in situ) PMID:9755172
- Clec3a (C-type lectin domain family 3, member a): (TS22, immunohistochemistry) PMID:29146595
- Efemp1 (epidermal growth factor-containing fibulin-like extracellular matrix protein 1): (TS22, RNA in situ) PMID:12915309
- Sox6 (SRY (sex determining region Y)-box 6): (TS20, RNA in situ) PMID:9755172

Structure: hyoid cartilage condensation
Identifier: EMAPA:17622
Parent terms: is a cartilage condensation; part of hyoid cartilage primordium
